Regulator (lncRNA or gene): lncRNA2448-11
Species: Homo sapiens
Database: LncTarD

Positively regulated targets (4):
- TGFB1 (transforming growth factor beta 1): Traumatic brain injury, cell proliferation(+); PMID 30569101
- IL1B (interleukin 1 beta): Traumatic brain injury, cell proliferation(+); PMID 30569101
- THBD (thrombomodulin): Traumatic brain injury, cell proliferation(+); PMID 30569101
- TNF (tumor necrosis factor): Traumatic brain injury, cell proliferation(+); PMID 30569101
